ZHX1 (Homo sapiens): relations recorded in MSigDB transcription factor motif sets

ZHX1 has its expression controlled by HOXA4; POU1F1; POU2F1.